Organism: Homo sapiens
Source: KEA3, PhosphoNetworks.rawKSI library
Content: substrates found on protein microarrays (PhosphoNetworks)

Substrates (47):
- ANKRD1 (ankyrin repeat domain 1)
- AURKC (aurora kinase C)
- CAMKK1 (calcium/calmodulin dependent protein kinase kinase 1)
- CEBPB (CCAAT enhancer binding protein beta)
- CIMAP2 (ciliary microtubule associated protein 2)
- CSNK1G2 (casein kinase 1 gamma 2)
- CSRP3 (cysteine and glycine rich protein 3)
- DHX29 (DExH-box helicase 29)
- EIF4B (eukaryotic translation initiation factor 4B)
- FGR (FGR proto-oncogene, Src family tyrosine kinase)
- FOXN3 (forkhead box N3)
- GNA12 (G protein subunit alpha 12)
- GPBP1L1 (GC-rich promoter binding protein 1 like 1)
- HIF1AN (hypoxia inducible factor 1 subunit alpha inhibitor)
- HMGN3 (high mobility group nucleosomal binding domain 3)
- LIG1 (DNA ligase 1)
- MAGEA12 (MAGE family member A12)
- MLX (MAX dimerization protein MLX)
- MYRF (myelin regulatory factor)
- NELFB (negative elongation factor complex member B)
- NEUROD1 (neuronal differentiation 1)
- NOC2L (NOC2 like nucleolar associated transcriptional repressor)
- NOL7 (nucleolar protein 7)
- NUP107 (nucleoporin 107)
- OLIG3 (oligodendrocyte transcription factor 3)
- OTUD7B (OTU deubiquitinase 7B)
- PDS5A (PDS5 cohesin associated factor A)
- PLK3 (polo like kinase 3)
- POLK (DNA polymerase kappa)
- PRIM2 (DNA primase subunit 2)
- RAD51C (RAD51 paralog C)
- RNH1 (ribonuclease/angiogenin inhibitor 1)
- SMAD4 (SMAD family member 4)
- SRSF3 (serine and arginine rich splicing factor 3)
- SUFU (SUFU negative regulator of hedgehog signaling)
- TERF2IP (TERF2 interacting protein)
- TFDP2 (transcription factor Dp-2)
- TP53 (tumor protein p53)
- TREX1 (three prime repair exonuclease 1)
- TRIP10 (thyroid hormone receptor interactor 10)
- UBXN1 (UBX domain protein 1)
- XRCC4 (X-ray repair cross complementing 4)
- ZHX1 (zinc fingers and homeoboxes 1)
- ZMYM5 (zinc finger MYM-type containing 5)
- ZNF626 (zinc finger protein 626)
- ZNF655 (zinc finger protein 655)
- ZYX (zyxin)

Kinase: MAP3K19 (mitogen-activated protein kinase kinase kinase 19)
